# ZNF556 (zinc finger protein 556)

Organism: Homo sapiens
Source: ChEA3 tissue library, upper GI
Content: genes co-expressed with the factor in samples of this tissue

Co-expressed genes (300):
FBXO15, CFAP69, ACSM2A, IGHVII-30-43, ZBTB8A, PCDHA4, C2CD3, CCDC144BP, ADAMTSL3, MYO15A, KLRD1, GCM1, MCF2L2, TNFRSF9, RP11-266L9.1, TRAPPC3L, RP11-749H20.3, DDHD1, NUGGC, SLC35E3, AP002962.1, PLA2G2C, ZC3H11D, ADAM32, IQCF3,
FCRL5, CFAP54, CCNDBP1, SAG, RP11-286N22.8, CCDC169, TFPI, TCAF2, CYP46A1, WDPCP, ZNF8, TTC7B, PARP15, GNRHR2, TPRXL, SCLY, CLN3, PLIN5, REL, HERC2P8, HLA-DQA1, GYG2P1, MAB21L3, ZNF774, FSIP2,
GPR137C, TMEM212, CLN5, SHISA9, SPMIP3, HERC2P5, RPS6KA5, ACBD7, ZNF37BP, TOGARAM2, ORAI2, SPTLC3, C15orf40, KRTAP5-7, NXNL2, EEF1DP4, NF1P9, SCD5, NRBF2P3, INTU, TBC1D8B, LCLAT1, CCDC122, IBA57, REXO1L1P,
KYNU, NTAN1P3, CDKL5, OPHN1, PAICSP4, RAB2B, RILPL1, NEDD4, RP11-1084J3.1, KRT90P, ATP10B, TRMT112P6, MIPOL1, PRDM13, GAPDHP76, CR1L, SPDYE22P, C2orf15, RPAP2, SLC25A30, RP11-32P22.1, NOPCHAP1, SERPINI1, TRIM60P18, SRD5A1,
MOSPD2, CICP11, ACSM4, C11orf21, XAF1, PGBD2, KPNA5, AC002543.2, CYSLTR1, RP11-453D16.2, MGAT4C, CFAP251, ADAMTS4, FAM228B, ZNF280D, MTRFR, TSPAN32, GNGT2, LPAL2, RHAG, CHST12, AP4S1, TMEM45A, MYLK3, CCL5,
KCNJ15, DMRT2, PPIAP31, BPIFC, ASB3, KIR3DX1, EPB42, ABRAXAS1, IKZF3, MEFV, RP11-341D18.2, ITGAX, CASP16P, ZNF471, CNR2, KB-1980E6.2, AMY1A, GRAMD4P3, SPATA6L, RP11-111M22.2, CCDC144A, L2HGDH, ATP1A4, SCN2B, CT45A8,
LGSN, FAM221A, NXPE3, C5AR2, CFAP74, HTN1, GOSR1, TMPRSS9, TPH2, SZT2, RP11-74M13.4, GBP4, USP32P1, ZBTB8B, SLC25A37, KLF1, GSDMB, YPEL4, RP11-580J4.1, HYKK, CATSPERG, HMBS, ZNF37A, RUNDC3A, CACNA1A,
ALOX12P2, AC131056.6, HELB, PGBD4, KCNE4, LYL1, HADHAP1, TRIM58, MYCBPAP, ZNF445, NARF, TSLIG3C, TCTN1, OPA3, SLC11A1, ASTN2, HCAR1, FABP7, POM121L1P, TMCC2, HBBP1, PUS7L, SERTAD4BP, MEIOC, USHBP1,
RPL21P122, C2orf81, ITK, MPV17L, ARMC10, ZNF527, ZNF562, XKR9, ARHGAP15, SECISBP2, SSTR2, ALAS2, ANKRD20A8P, RCC2P3, FBXL18, AP1M1, ARL4A, GYPA, PTGES3L, SLC33A1, PHOSPHO1, FRK, TRIM69, CA5A, GOLGA8EP,
ACOT11, TRIM73, CYB5R5, PDE12, LINC02898, NFX1, FER, SPP2, AC073333.1, XRCC2, MMS22L, ATXN3, POTEC, GABPB2, TRMT9B, RP11-570J4.2, FAM217A, IGHVII-28-2, CYP1A2, LRRC74B, TMEM14B, OR13C5, SLC16A10, GPALPP1, RP11-274M17.1,
ATP8B3, SYTL2, GUCA1C, FAM153B, NME7, CCNB3P1, TMEM236, YWHAQP5, TRIM72, SEC62, IFI44L, ABCA9, RBM22P2, HBQ1, OR7D2, FAM241A, CCND3P2, SGK3, KRT18P35, C2orf92, C9orf78, CNOT4P1, ZNF451, RDH13, HNRNPA1P54,
NPFFR1, NAV3, SLC25A45, AHSP, PCDHGA6, SFT2D2, PROSER3, ZNF225, ODF2L, ARG1, PTGIR, KCNV1, FBXL20, ADH4, RILPL2, GOLGA8G, CICP27, PHB1P8, ZNF480, HINFP, SELENBP1, AC009299.4, ZNF382, KIAA1328, MRPS23
